Organism: Homo sapiens
Source: Harmonizome dataset Pathway Commons Protein-Protein Interactions
Set type: interacting protein
Association: protein-protein associations from low-throughput or high-throughput protein-protein interaction data
Measurement: association by data aggregation

Genes (22):
HIF1AN CUL5 ASB6 FGA ASB1 ASB2 ASB12 ATF4 FGB SRRM1 CCT7 GANAB NRF1 VCL UBD HNF4A ELOB FGG RNF7 ASB4 HNF1A ELOC

Gene set: ASB7
ankyrin repeat and SOCS box containing 7. The protein encoded by this gene belongs to a family of ankyrin repeat proteins that, along with four other protein families, contains a C-terminal SOCS box motif. Growing evidence suggests that the SOCS box acts as a bridge between specific substrate-binding domains and the more generic proteins that comprise a large family of E3 ubiquitin protein ligases. In this way, SOCS box containing proteins may regulate protein turnover by targeting proteins for polyubiquination and, therefore, for proteasome-mediated degradation. Two alternative transcripts encoding different isoforms have been described. [provided by RefSeq, Jul 2008] (NCBI Entrez Gene Database, 140460)
Link: http://www.ncbi.nlm.nih.gov/gene/140460
